Organism: Mus musculus
Source: Alliance of Genome Resources disease annotations
Evidence codes: IEA electronic annotation

Associated genes (1):
- Actn1 (actinin, alpha 1): implicated via orthology, IEA based on ACTN1 (Hsa)

Disease: platelet-type bleeding disorder 15
A blood platelet disease characterized by autosomal dominant inheritance of macrothrombocytopenia with little or no bleeding tendency and normal in vitro platelet function that has material basis in heterozygous mutation in the ACTN1 gene on chromosome 14q.
Identifier: DOID:0111053
Synonyms: BDPLT15; Bleeding disorder platelet type macrothrombocytopenia; MACROTHROMBOCYTOPENIA, AUTOSOMAL DOMINANT, ACTN1-RELATED
Parent terms: is a autosomal dominant disease; is a thrombocytopenia; is a blood platelet disease; is a Inherited Blood Coagulation Disease; is a Hemorrhage
